Organism: Homo sapiens
Source: Harmonizome dataset DepMap CRISPR Gene Dependency
Set type: cell line
Association: gene-cell line associations by sensitivity of cell line to gene knockdown
Measurement: relative cell proliferation

Genes (375):
ARL14EP, SETDB2, IFI35, G6PC1, TTC39C, CXorf38, INSIG2, BTD, DYNLT3, MKRN2OS, TOB1, ANKRD40, AARSD1, SLC35F5, TMEM255B, XCL1, PEX2, RUNDC1, SERPINF1, RASA4B, HOOK2, SCP2, SMARCA2, CLIC4, TCF25,
SHD, PAGE2, TNFSF10, SREBF2, PEX10, ADGRG6, VPS9D1, BHLHE40, PEX19, EBI3, IFNL3, ZNF695, ACVR1C, PRKCI, RIMBP3, PEX26, TMUB1, LHX1, CR1L, ACOX1, FBXL8, CYP2D6, TES, AOC2, WASHC5,
PARVB, OCLN, EZH1, CXCR4, CCS, ZMYND15, TUBA3E, CNTNAP1, CHL1, CCDC74B, GATD1, OTOS, CNTD1, ZNF100, OR2J3, P2RY11, OR2T27, PAX8, PEX13, SSUH2, STK17A, CWF19L1, ACSL1, SYNE4, PILRA,
OR2T29, WASHC4, OR2M7, LPGAT1, COMMD4, TRNP1, ERF, PEX6, SH2D7, PGBD2, CRYGC, AKR1C3, C15orf61, FCGR2B, SPIRE2, WASHC3, SLC45A3, ZDHHC4, ANKRD24, CREB3L3, TMEM87B, FOXL2, SPACA7, TMEM82, RND2,
SALL3, RDH16, GTSE1, LPA, ADCK2, UGCG, AOC3, SSR3, VAT1, RNASEH2B, PARD6B, HACL2, TRIOBP, HSD17B4, TMCO6, GPR32, C9orf40, GALNT2, PRDX2, MT1HL1, SSX3, CDK17, H3-5, ABCD1, TBC1D10A,
CDPF1, EPB41L4B, HSPA6, TMEM187, DSP, SLAMF7, B4GALT3, KLF6, SCAND1, ANKRD31, DENND6B, PARD3, WNK4, TJP1, SMIM17, TBC1D8, ZNF511, SLC33A1, PCDHA7, GNA13, WASHC2C, AQP12B, RFPL1, CBARP, VAV3,
RNF214, GNB3, PEX1, ERBB3, PEX5, RNF103, ZIC2, LRRC24, F11R, CEP78, HNF1B, MEX3D, BAD, WDFY3, SULT4A1, KRTAP4-4, ZCCHC10, GGT6, NUTM2G, ZNF638, RHBDL1, CDK5RAP1, ACOT4, LYPD1, CIP2A,
CREG1, APOL2, MUC20, ERBB2, CNTNAP3, EID3, PEX14, TMEM69, STARD3, OR2T35, PLG, GSTA1, PLOD3, NMNAT2, PROC, PEX16, PEF1, ANKS3, MAP3K19, KRT10, LGALS7, CYP2C8, ARID4B, INHA, USP17L13,
COMMD3, RASSF5, VCPKMT, BAIAP2L1, PVRIG, ZNF284, TXLNA, LKAAEAR1, TK1, GBP1, KDSR, CSAG1, ATAD3A, GBE1, SPEF1, C1QL1, PAGR1, ZFAND5, APTX, HMCN1, FAM3A, GPATCH2, ALCAM, NKX2-5, BCL2L14,
SLC71A2, POLQ, IDH1, LLGL1, PAXIP1, OR10A4, PPDPF, EFNA1, MEF2A, GIPC1, IFNL2, INPP5E, GPAA1, OXLD1, PURB, PABPN1L, TMIGD2, WDR4, STEEP1, HSPA14, BECN1, CCDC22, VCAM1, CYP2A13, TNN,
COQ10A, BRAP, SFN, SLC39A11, EFS, FAM193B, DIRAS1, CDC50A, JPT2, ZDHHC11, SAMD10, MAGEA6, BPNT1, OTX1, PRR22, B3GNT5, HMGA2, FBXO45, ARL4C, ACSM5, FCN3, SSX1, GPAT2, ZFP36L1, WDR53,
TSC2, TOX, HAP1, ZWILCH, CATSPERG, PEX12, PCDHA9, PTPN13, VPS26A, KIF26B, FHIP2B, PGM3, NTHL1, ZGPAT, RBM34, RHOXF2B, TSC1, GLRX3, TAPT1, PLEKHB2, RABL2A, COG5, PNPO, AMER3, JADE3,
TUBB3, ZNF658, POLR3GL, CCDC191, DSCAML1, SUPT20H, CAV3, EOLA1, RASA4, SMYD1, XRCC4, ICAM5, OR2T2, PLEKHF1, SH3PXD2A, HERC2, GSTM4, UNKL, SUV39H1, DEF8, OR10G9, TRIT1, TULP3, P3H4, FAIM2,
SLFNL1, SIRAL2, PPM1G, MT1G, MPEG1, PROZ, EEF1E1, EFNA4, KRTAP4-3, PIGO, ACAD10, PPP4R3B, RAB26, UBE2D2, MDM4, PILRB, ZNF124, DVL2, PPP6R3, DUSP13B, PNRC2, FKBP8, ARHGAP29, MXD4, HSD17B6,
IQCF1, PXN, PGF, HTRA3, SENP7, ARPC5, ZBTB22, PANK3, MAG, RALY, TADA2B, ST6GAL2, RGS9, ACSL3, HMGXB4, GGCX, MAZ, CEP43, DBP, OR14I1, CXXC4, TRIM50, ALDH6A1, SSR1, KLRG2

Set: JHOC5
Clear Cell Ovarian Cancer cell line (Cancer Dependency Map)
Link: https://depmap.org/portal/cell_line/ACH-000324
